Organism: Homo sapiens
Source: ChEA3 tissue library, urinary
Content: genes co-expressed with the factor in samples of this tissue

Co-expressed genes (300):
POMK, TMEM105, LMTK2, FMR1, ETF1P1, KMT2D, PPP1R26P1, CTD-2375G15.1, RNF169, RCC2P7, KMT2B, ELK2AP, CTD-2571E19.3, RPS26P28, GAPDHP2, RP11-454K7.2, RP11-254A17.1, CICP9, RPSAP46, PRELID3BP6, SOCS7, TUBB8P4, H2AC3P, RP11-12D5.5, EEF1GP5,
RP11-335F8.2, AC003002.4, RSPH6A, ZBTB12BP, CSNK1G2P1, RPSAP4, SLC2A3P1, PAICSP6, FKRP, ZC3H4, RPL27AP5, PHB1P11, RP11-125H8.1, RP3-347M6.2, CHCHD2P11, DIDO1, PBX2P1, RP11-627K11.1, AC103564.6, ABHD17AP5, RPSAP2, FOXR1, NOXO1, GAPDHP61, FCGR2A,
P2RY11, NOC2LP2, BAK1P2, FSCN1P1, PHB1P3, NPM1P14, RP11-778D9.4, RPS2P48, CCDC166, RP11-621H8.2, DMBX1, LHFPL4, HERC2P10, TP53TG5, CICP26, NUDT19, RP11-289I10.2, AC093698.1, CTD-2547L16.3, TBPL2, RP3-337H4.6, FEM1AP2, CYCSP12, RP11-476M19.1, NBPF25P,
RP11-206P5.2, RPS2P6, UPF3AP1, RP11-346C16.2, TCAF1P1, TUBBP10, KIF26A, TUBB8P8, RP11-473P24.2, RP11-545M17.3, IBA57, ZNF687, TUBBP1, URB2, ADAM29, PKNOX2, NF1P5, AP002414.1, EEF1A1P8, RP11-528A10.1, MNX1, BARHL1, RP11-863N1.4, RP11-90H3.1, AC003006.7,
POU5F1P2, HMGB2P1, INSM1, XRCC6P5, RP3-425P12.4, AK4P5, AC008686.1, FKBP4P7, MYCLP2, YTHDF2P1, PTCD1, CICP17, ELMO2P1, ABCD1P3, AJM1, RP11-60C6.3, CICP5, GGN, ICAM4, DUX4L21, RP11-578F21.10, HRK, SLX9P3, APC2, SETP14,
YAP1P1, PCDHGB8P, ZNF646P1, RP11-2C24.5, E2F2, RP11-1094M14.8, FKBP4P6, CTD-3148I10.9, PKD1P6, KB-1517D11.2, RPL3P8, RPL3P11, EIF4A1P1, KCTD15, MAPK6P4, SLC25A1P3, AC012354.8, NBPF17P, WBP1LP6, RP1-152L7.8, RP11-14K2.1, RP1-232L24.4, SETD1B, TASL, ABHD17AP3,
CTB-88F18.2, EEF1A1P2, AC002069.5, ZSCAN29, RPL4P5, PROB1, RP11-439L8.2, CTD-3233P19.7, LA16C-431H6.6, IMPDH1P4, PIN1P1, PGAM1P12, MTCO1P55, ACTBP8, METTL8P1, CAPN15, PPARGC1B, RP11-566K19.8, RREB1, RP11-889L3.1, NXT1P1, RPS2P45, GRPEL2P3, RP5-1107A17.2, BCLAF1P2,
MRPS16P2, PRR12, CBX6, AP000354.2, OR7E33P, SBF1, RPL7P54, TNRC18, PIP5KL1, CNN2P12, KLHL11, RP11-548K12.10, SMIM45, BSN, FAM90A14, RPS7P1, MS4A4E, AC037459.4, GJC2, CKS1BP6, NUS1P3, HNRNPA1P2, TSSK1A, CCNL1, MAPK8IP2,
RP11-662I13.1, OR7E87P, ZNF324, FUT1, ZNF536, ZNF646, RBM17P1, SPRN, FEN1P1, ZXDA, RPSAP60, NTN3, ALG14, FEM1AP4, RP11-134K1.2, GBP1P1, RBM12B, CDC20P1, CTD-3222D19.2, MAP1S, RP11-346J10.3, RPS6P22, POM121L14P, ZNF282, CICP18,
CA15P1, RPL9P18, ZNF703, HNRNPCP6, UNKL, TAS1R3, CACNA1A, PDCD6IPP2, NHSL1, CTBP2P1, GDF1, EIF4A1P7, RP11-261C10.8, RP4-777G9.1, RP11-424C20.2, HINT3, DGKZP1, RP11-108F13.2, ADNP2, ZSCAN25, MAP2K1P1, GTPBP3, HSP90AA2P, MBD3, RP11-561B11.1,
RP11-395C17.1, RPL5P1, SCAND3, RP11-144L1.8, FBXW2, EEF1A1P30, PPP1R11P1, ZNF142, RNPS1P1, TNRC18P3, AC009299.5, ZFP64, BTF3P4, GJD2, ZBED4, DNAJB5P1, CDC42SE1, RPS2P4, FDPSP2, MED15P9, TRIM11, KIF4B, ZXDC, GAPDHP20, ZNF786,
ADIPOR1P2, PHB1P18, ZNF543, GNG13, RPL7AP11, POLR3GP2, MSS51, RP11-435F17.1, ARHGEF4, CYP3A43, RP11-710M11.1, PPP6R2P1, ZNF574, FNDC8, TRIM41, CELF5, ABC7-42404400C24.1, ACTMAP, KRT18P37, ZNF598, KLHL21, RPL6P27, CTB-70D19.1, SLC35E1, PROSER3

Transcription factor: FOXK1 (forkhead box K1)
